Organism: Mus musculus
Source: miEAA, miRWalk GO mature

microRNAs (1):
- mmu-miR-9-5p

microRNA set: GO0031442 positive regulation of mrna 3 end processing
